microRNA set: heparosan-N-sulfate-glucuronate 5-epimerase activity (GO:0047464)
Species: Mus musculus
Database: miEAA, GO Annotations indirect mature

microRNAs (4):
- mmu-miR-26a-5p
- mmu-miR-297a-5p
- mmu-miR-30e-5p
- mmu-miR-340-5p
